negative regulation of hematopoietic stem cell differentiation
Mus musculus, Gene Ontology annotations

Any process that stops, prevents or reduces the frequency, rate or extent of hematopoietic stem cell differentiation.

Identifier: GO:1902037
Synonyms: down regulation of haematopoietic stem cell differentiation; down regulation of haemopoietic stem cell differentiation; down regulation of hematopoietic stem cell differentiation; down regulation of hemopoietic stem cell differentiation; down-regulation of haematopoietic stem cell differentiation; down-regulation of haemopoietic stem cell differentiation
Parent terms: is a negative regulation of hematopoietic progenitor cell differentiation; is a regulation of hematopoietic stem cell differentiation; is a negative regulation of stem cell differentiation
Regulates: negatively regulates hematopoietic stem cell differentiation
Aspect: biological process
Evidence codes: IDA direct assay; IEA electronic annotation; IMP mutant phenotype; ISO sequence orthology

Genes annotated directly (5):
- Hspa9 (heat shock protein family A (Hsp70) member 9): involved in, IMP PMID:21123823
- N4bp2l2 (NEDD4 binding protein 2-like 2): involved in, IEA; ISO
- Nfe2l2 (nuclear factor, erythroid derived 2, like 2): involved in, IMP PMID:23434824
- Tcf15 (transcription factor 15): involved in, IDA PMID:32669716
- Tmsb4x (thymosin, beta 4, X chromosome): involved in, ISO
